Organism: Drosophila melanogaster
Source: Alliance of Genome Resources disease annotations

Associated genes (1):
- CG7900 (uncharacterized protein): implicated, CEA (P{UAS-Hsap\SNCA.A53T}CG7900<15.3>) PMID:34788284

Disease: Parkinson's disease 1
A late onset Parkinson's disease that has material basis in mutation in the SNCA gene, which encodes alpha-synuclein, on chromosome 4q22.1.
Identifier: DOID:0060367
Synonyms: atypical Parkinson's disease; atypical Parkinson disease; autosomal dominant Parkinson's disease; autosomal dominant Parkinson's disease 1; autosomal dominant Parkinson's disease 1, Lewy body; autosomal dominant Parkinson disease
Parent terms: is a autosomal dominant disease; is a late onset Parkinson's disease
